# positive regulation of cell fate commitment

Organism: Homo sapiens
Source: Harmonizome dataset GO Biological Process Annotations 2025
Set type: biological process
Association: gene-biological process associations from curated gene annotations
Measurement: association by literature curation

Any process that activates, maintains or increases the frequency or rate of cell fate commitment. Cell fate commitment is the commitment of cells to specific cell fates and their capacity to differentiate into particular kinds of cells. Positional information is established through protein signals that emanate from a localized source within a cell (the initial one-cell zygote) or within a developmental field. (Gene Ontology, GO_0010455)

Genes (9):
BRD2, BRD4, EP300, FGF13, IL12B, IL12RB1, IL23A, IL23R, MED12

Link: http://amigo.geneontology.org/amigo/term/GO:0010455
